# oxidoreductase activity, acting on other nitrogenous compounds as donors, with NAD or NADP as acceptor

Organism: Macaca mulatta
Source: Gene Ontology annotations
Aspect: molecular function
Evidence codes: IEA electronic annotation

Catalysis of an oxidation-reduction (redox) reaction in which a nitrogenous group, excluding NH and NH2 groups, acts as a hydrogen or electron donor and reduces NAD or NADP.

Genes annotated directly (1):
- ALDH1B1 (aldehyde dehydrogenase 1 family member B1): enables, IEA

Further genes annotated to more specific terms (2):
GMPR, GMPR2

Identifier: GO:0046857
Parent terms: is a oxidoreductase activity, acting on other nitrogenous compounds as donors
Child terms with annotated genes: GMP reductase activity (2)
